Ganglioside GD1a (d18:1/23:0)
Homo sapiens, Harmonizome dataset HMDB Metabolites of Enzymes

Link: http://www.hmdb.ca/metabolites/HMDB11801
Set type: metabolite
Association: protein-metabolite associations by manual literature curation
Measurement: association by literature curation

Genes (39):
- PIGC (phosphatidylinositol glycan anchor biosynthesis class C)
- CD1B (CD1b molecule)
- PIGS (phosphatidylinositol glycan anchor biosynthesis class S)
- PIGH (phosphatidylinositol glycan anchor biosynthesis class H)
- PIGY (phosphatidylinositol glycan anchor biosynthesis class Y)
- GLTPD2 (glycolipid transfer protein domain containing 2)
- PIGL (phosphatidylinositol glycan anchor biosynthesis class L)
- PIGF (phosphatidylinositol glycan anchor biosynthesis class F)
- PIGW (phosphatidylinositol glycan anchor biosynthesis class W)
- CPTP (ceramide-1-phosphate transfer protein)
- GPAA1 (glycosylphosphatidylinositol anchor attachment 1)
- PIGM (phosphatidylinositol glycan anchor biosynthesis class M)
- PIGP (phosphatidylinositol glycan anchor biosynthesis class P)
- PIGZ (phosphatidylinositol glycan anchor biosynthesis class Z (Gwada blood group))
- PIGU (phosphatidylinositol glycan anchor biosynthesis class U)
- CD1D (CD1d molecule)
- PIGK (phosphatidylinositol glycan anchor biosynthesis class K)
- GBA2 (glucosylceramidase beta 2)
- PIGB (phosphatidylinositol glycan anchor biosynthesis class B)
- B3GNT5 (UDP-GlcNAc:betaGal beta-1,3-N-acetylglucosaminyltransferase 5)
- PIGN (phosphatidylinositol glycan anchor biosynthesis class N)
- GLTP (glycolipid transfer protein)
- PIGV (phosphatidylinositol glycan anchor biosynthesis class V)
- PIGG (phosphatidylinositol glycan anchor biosynthesis class G (EMM blood group))
- PLEKHA8P1 (pleckstrin homology domain containing A8 pseudogene 1)
- PIGQ (phosphatidylinositol glycan anchor biosynthesis class Q)
- GM2A (ganglioside GM2 activator)
- LBP (lipopolysaccharide binding protein)
- CD1E (CD1e molecule)
- PIGA (phosphatidylinositol glycan anchor biosynthesis class A)
- PIGT (phosphatidylinositol glycan anchor biosynthesis class T)
- PIGX (phosphatidylinositol glycan anchor biosynthesis class X)
- CD1A (CD1a molecule)
- PLEKHA8 (pleckstrin homology domain containing A8)
- B3GALT5 (beta-1,3-galactosyltransferase 5)
- PIGO (phosphatidylinositol glycan anchor biosynthesis class O)
- GBGT1 (globoside alpha-1,3-N-acetylgalactosaminyltransferase 1 (FORS blood group))
- NPC2 (NPC intracellular cholesterol transporter 2)
- CD1C (CD1c molecule)
